# P450-containing electron transport chain

Organism: Sus scrofa
Source: Gene Ontology annotations
Aspect: biological process
Evidence codes: IEA electronic annotation

A electron transport chain in which one or more electron carriers operate to transfer electrons from donors to a cytochrome P450 protein or domain. Electron carriers operating in this chain include FAD-containing flavoproteins or domains, FMN domains, ferredoxins and cytochrome b5. The reduced cytochrome P450 functions as the terminal oxidase and participates in a wide range of biochemical pathways.

Genes annotated directly (2):
- FDX1 (ferredoxin 1): involved in, IEA
- FDX2 (ferredoxin 2): involved in, IEA

Identifier: GO:0140647
Parent terms: is a electron transport chain
